Set: Diacylglycerol kinase, accessory domain
Species: Homo sapiens
Database: Harmonizome dataset InterPro Predicted Protein Domain Annotations
Link: https://www.ebi.ac.uk/interpro/entry/IPR000756
Set type: protein domain
Association: protein-protein domain associations by sequence similarity to domain signatures
Measurement: association by computational motif search

Genes (10):
DGKI DGKQ DGKH DGKZ DGKG DGKA DGKE DGKB DGKK DGKD
